OTX1 (orthodenticle homeobox 1)
Homo sapiens, ChEA3 tissue library, hematopoietic

Content: genes co-expressed with the factor in samples of this tissue

Co-expressed genes (300):
RP11-486O13.5, RNFT1P2, MOCS1, AC093107.7, AC007283.4, AC024937.4, ARF4P3, RHOXF2, REEP6, MAGEA2B, CTD-2649C14.1, SNCG, CCNO, MYO5BP1, CSAG1, RP11-622O11.5, ATP5PFP1, TM4SF4, VENTXP3, DSCR4, RAC3, MAGEA6, SPATC1L, TMEM54, DLX1,
HBE1, TMEM247, HBZ, PFDN6, COLGALT2, SPRR2D, RP11-805F19.4, CSAG3, PKP3, MAGEB2, OPLAH, MAGEA9B, SP9, TMUB1, CCDC116, BCL2L12, NOTUM, PAGE5, CHAC1, CBS, TNNI3, DSCR8, FMR1NB, GAGE1, GBX2,
FGF21, DUSP13B, HMGA1P1, FOXL2, CD164L2, FOXD3, VARS1, LONP1, AC006538.4, ASNS, PI4K2A, ALG1L13P, MAGEA2, RPL23AP30, VCX, SYT14P1, MAGEC1, KLK1, KRT12, UBE2S, HSPB1, RP11-702C7.1, RP13-77O11.8, SSX15P, KISS1R,
SSX1, ERICH2, LCT, RANBP1, GAGE2A, ACSS2, MAGEA12, XAGE3, NMU, CT55, MIMS3P, AC012512.1, GRIN2D, DYNLRB1, KLK13, RPS12P18, UQCRH, CTC-360G5.8, ECEL1P2, CELSR2, PRAME, PAGE1, ALDH1A2, YDJC, CIMIP2B,
TNNT1, MAGEB1, RP11-671M22.4, FXYD1, HAPLN2, RPL23AP24, SEPTIN5, PSAT1, AURKA, DOLPP1, HIGD1AP12, ECI1, JAG2, RP11-30H9.1, NAA11, RPL23AP60, RPS7P5, DDIT4, CTD-2134P3.2, AP1S1, SOHLH1, ICAM5, HJV, TNN, ISL2,
RP11-196G11.1, LINGO1, UBE2SP1, ITPKA, TRAP1, AC023347.2, CFAP95, PYCR1, RFPL4B, KRT87P, MAGEA3, LLNLR-271C9.1, HEPH, NXT1P1, HTR3C, CNN2P4, RBM22P5, RP1-81D8.6, POLR2CP1, GAGE12F, GAGE12G, CCDC106, PPDPFL, CPED1, GAGE2E,
RP4-620E11.5, CTC-360J11.7, XAGE1B, ZDHHC20P2, CICP5, RIPPLY2, SACK1H, AP000654.5, RP11-241F15.3, EN1, TRAV8-7, CSPG5, CKB, CATSPERZ, SYNGR3, VENTXP5, PPIH, AMH, CICP24, OR51B4, HOXB9, SLC25A24P2, CKMT1B, RP11-215A19.2, SLC1A5,
AC011233.2, RP11-447H19.4, RP11-757H14.2, RP11-104C4.4, MYO5BP2, RNPEP, ATRNL1, RP1-152L7.5, MTSS2, ZIC2, SIX5, PACSIN3, RP11-251G23.2, GAL, HMGA1, CLPP, LSR, CDC45, ATF5, CTXN1, SLC4A2, ARVCF, OR8G3, KRT8P17, AMD1P3,
ASPNAT, RP11-535E8.2, CBARP, MTNR1A, PES1P1, PPFIA3, SESN2, GJD3, RP4-613B23.5, PTTG1, LINC01556, TUBA1C, GTSF1, KCNK1, VPS37D, HSPE1, CDC42EP1, CBX8, RP11-56H7.2, BRPF3, HMX3, CAMSAP3, GRB7, GPX5, NOC2L,
AGXT2, CT47A1, GTF2H4, SEPTIN8, LTBP4, AARS1, SLC25A1, CKMT1A, CTD-2207L17.1, LIPI, BNIP3P33, SDF2L1, ETV4, MRGPRX3, GOLGA2P7, ASNSP1, FDXR, AKR1C7P, UBE2SP2, OR2AT4, ARHGAP39, PEX14, MDK, KIF2C, UBE2M,
MYBPHL, ABCA3, CIMAP1D, FAM217A, RP11-558F24.2, ARHGEF25, PODXL2, RP11-64K10.1, OR5AR1, NCOR1P2, FAM90A14, ST6GALNAC1, SLC7A5, DNAH12, TRIB3, RP11-90P5.1, CYP2F2P, TSSK3, XAGE1A, RP11-665C16.9, LMTK3, SLC26A10P, RP11-369G6.2, FLNC, EPOP,
TLR3, SPDYC, ATP5MF, GDAP1L1, ROR2, RP11-357K9.2, CTD-2545M3.6, SNRPA, ZNF45, DVL1, FAM178B, B4GALNT1, RPS2, RP11-402P6.12, MAGEA1, BNIP3P24, SSX2B, CICP23, BNIP3P32, SEPTIN7P4, PDAP1, YIF1B, RP11-561C5.4, MKRN2, UBL4A
